# DNA endoreduplication (GO:0042023)

Organism: Drosophila melanogaster
Source: FlyEnrichr library GO Biological Process 2018
Set type: genes annotated to a Gene Ontology biological process

Genes (18):
Myc, Rbf, ago, SuUR, pita, Mcm10, Mcm5, Btk, Pdp1, SkpA, Ctf4, LTV1, E2f1, E2f2, dup, Dref, fkh, Caf1-180
